Gene group: TOG domain containing
Species: Homo sapiens
Database: HGNC gene groups
Description: References: PMID:21782439, PMID:24630105.
Identifier: HGNC group 1495
Parent terms: subgroup of Armadillo like helical domain containing (ARMH)

Members (10):
CEP104, CKAP5, CLASP1, CLASP2, DNAAF5, GCN1, IPO4, IPO5, TOGARAM1, TOGARAM2
